protein-glutamine glutaminase activity
Canis lupus familiaris, Gene Ontology annotations

Catalysis of the reaction: L-glutaminyl-[protein] + H2O = L-glutamyl-[protein] + NH4+.

Identifier: GO:0050568
Parent terms: is a hydrolase activity, acting on carbon-nitrogen (but not peptide) bonds, in linear amides; is a catalytic activity, acting on a protein
Aspect: molecular function
Evidence codes: IEA electronic annotation

Genes annotated directly (1):
- TGM2 (transglutaminase 2): enables, IEA
